Gene set: Metabolism
Species: Homo sapiens
Database: Harmonizome dataset Reactome Pathways 2014
Description: The chemical reactions and pathways, including anabolism and catabolism, by which living organisms transform chemical substances. Metabolic processes typically transform small molecules, but also include macromolecular processes such as DNA repair and replication, and protein synthesis and degradation. (Gene Ontology, GO_0008152)
Link: http://www.reactome.org/PathwayBrowser/#/R-HSA-1430728
Set type: pathway

Genes (1552):
A2M, AAAS, AADAT, AANAT, AASDHPPT, AASS, ABCA1, ABCB1, ABCB11, ABCB4, ABCB7, ABCC1, ABCC3, ABCC5, ABCC8, ABCD1, ABCD4, ABCG1, ABCG2, ABCG5, ABCG8, ABHD5, ACAA1, ACACA, ACACB,
ACAD8, ACADL, ACADM, ACADS, ACADSB, ACADVL, ACAN, ACAT1, ACER1, ACER2, ACER3, ACHE, ACLY, ACMSD, ACO2, ACOT8, ACOX1, ACOX2, ACOX3, ACP5, ACSL1, ACSL3, ACSL4, ACSL5, ACSL6,
ACSM1, ACSM2A, ACSM2B, ACSM4, ACSM5, ACSS1, ACSS2, ACY1, ACY3, ADA, ADCY1, ADCY2, ADCY3, ADCY4, ADCY5, ADCY6, ADCY7, ADCY8, ADCY9, ADH1A, ADH1B, ADH1C, ADH4, ADH6, ADH7,
ADHFE1, ADI1, ADK, ADRA2A, ADRA2C, ADSL, ADSS1, ADSS2, AFMID, AGL, AGMAT, AGPAT1, AGPAT2, AGPAT3, AGPAT4, AGPAT5, AGPS, AGRN, AGT, AGXT, AGXT2, AHCY, AK1, AK2, AK5,
AKAP5, AKR1B1, AKR1C1, AKR1C2, AKR1C3, AKR1C4, AKR1D1, AKR7A2, AKR7A3, AKR7L, AKT1, ALAD, ALAS1, ALAS2, ALB, ALDH18A1, ALDH1A1, ALDH2, ALDH4A1, ALDH6A1, ALDH7A1, ALDH9A1, ALDOA, ALDOB, ALDOC,
ALOX12, ALOX12B, ALOX15, ALOX15B, ALOX5, ALOX5AP, AMACR, AMD1, AMDHD1, AMN, AMPD1, AMPD2, AMPD3, AMY1A, AMY1B, AMY2A, AMY2B, ANGPTL4, ANKRD1, AOX1, APIP, APOA1, APOA2, APOA4, APOA5,
APOB, APOC2, APOC3, APOE, APOF, APRT, AQP1, ARF1, ARF3, ARG1, ARG2, ARSA, ARSB, ARSD, ARSF, ARSG, ARSH, ARSI, ARSJ, ARSK, ARSL, ASAH1, ASAH2, ASL, ASMT,
ASNS, ASS1, ATIC, ATP5F1A, ATP5F1B, ATP5F1C, ATP5F1D, ATP5F1E, ATP5MC1, ATP5MC2, ATP5MC3, ATP5ME, ATP5MF, ATP5MG, ATP5PB, ATP5PD, ATP5PF, ATP5PO, AUH, AZIN1, AZIN2, B3GALT6, B3GAT1, B3GAT2, B3GAT3,
B3GNT1, B3GNT2, B3GNT3, B3GNT4, B3GNT7, B4GALT1, B4GALT2, B4GALT3, B4GALT4, B4GALT5, B4GALT6, B4GALT7, BAAT, BBOX1, BCAN, BCAT1, BCAT2, BCHE, BCKDHA, BCKDHB, BDH1, BGN, BHMT, BLVRA, BLVRB,
BMAL1, BMP1, BPNT1, BRIP1, BSG, BTD, CA1, CA12, CA13, CA14, CA2, CA3, CA4, CA5A, CA5B, CA6, CA7, CA9, CACNA1A, CACNA1C, CACNA1D, CACNA1E, CACNA2D2, CACNB2, CACNB3,
CAD, CALM1, CARM1, CAT, CAV1, CBLIF, CBR1, CBS, CCN2, CCNC, CD320, CD36, CD44, CDA, CDIPT, CDK19, CDK8, CDO1, CDS1, CDS2, CEL, CEPT1, CERK, CERS1, CERS2,
CERS3, CERS4, CERS5, CERS6, CERT1, CETP, CGA, CH25H, CHAT, CHD9, CHKA, CHKB, CHP1, CHPF, CHPF2, CHPT1, CHRM3, CHST1, CHST11, CHST12, CHST13, CHST14, CHST15, CHST2, CHST3,
CHST5, CHST6, CHST7, CHST9, CHSY1, CHSY3, CIAO1, CIAO2B, CIAO3, CIAPIN1, CKB, CKM, CKMT1A, CKMT2, CLOCK, CLPS, CMPK1, CNDP2, COASY, COMT, COQ2, COQ3, COQ5, COQ6, COQ7,
COX10, COX11, COX14, COX15, COX16, COX18, COX19, COX20, COX4I1, COX5A, COX5B, COX6A1, COX6B1, COX6C, COX7A2L, COX7B, COX7C, COX8A, COXFA4, CPOX, CPS1, CPT1A, CPT1B, CPT2, CRAT,
CREBBP, CRLS1, CROT, CS, CSAD, CSGALNACT1, CSGALNACT2, CSNK1G2, CSPG4, CSPG5, CTH, CTPS1, CTPS2, CTRB1, CTRB2, CTSA, CUBN, CYB5A, CYB5R3, CYC1, CYCS, CYP11A1, CYP11B1, CYP11B2, CYP17A1,
CYP19A1, CYP1A1, CYP1A2, CYP1B1, CYP21A2, CYP24A1, CYP26A1, CYP26B1, CYP26C1, CYP27A1, CYP27B1, CYP2A13, CYP2A6, CYP2A7, CYP2B6, CYP2C18, CYP2C19, CYP2C8, CYP2C9, CYP2D6, CYP2E1, CYP2F1, CYP2J2, CYP2R1, CYP2S1,
CYP2U1, CYP2W1, CYP39A1, CYP3A4, CYP3A43, CYP3A5, CYP3A7, CYP46A1, CYP4A11, CYP4A22, CYP4B1, CYP4F11, CYP4F12, CYP4F2, CYP4F22, CYP4F3, CYP4F8, CYP51A1, CYP7A1, CYP7B1, CYP8B1, D2HGDH, DAO, DBH, DBT,
DCK, DCN, DCTD, DDC, DECR1, DEGS1, DEGS2, DGAT1, DGAT2, DGUOK, DHCR24, DHCR7, DHFR, DHFR2, DHODH, DIO1, DIO2, DIO3, DLAT, DLD, DLST, DMAC2L, DNM2, DPEP1, DPEP2,
DPEP3, DPYD, DPYS, DSE, DSEL, DTYMK, DUT, EBP, ECHS1, ECI1, ELOVL1, ELOVL2, ELOVL3, ELOVL4, ELOVL5, ELOVL6, ELOVL7, ENO1, ENO2, ENO3, ENOPH1, ENPP1, ENPP7, EP300, EPHX2,
EPM2A, ERCC2, ESRRA, ETFA, ETFB, ETFDH, ETHE1, ETNK1, ETNK2, EXT1, EXT2, FABP1, FABP4, FABP6, FADS1, FADS2, FAH, FAR1, FAR2, FASN, FBP1, FBP2, FDFT1, FDPS, FDX1,
FDX2, FDXR, FECH, FFAR1, FH, FHL2, FIG4, FLAD1, FMO1, FMO2, FMO3, FMOD, FPGS, FTCD, FXN, G0S2, G6PC1, G6PC2, G6PC3, G6PD, GALC, GALE, GALK1, GALT, GAMT,
GAPDH, GAPDHS, GART, GATM, GBA1, GBA2, GBA3, GBE1, GC, GCDH, GCG, GCGR, GCH1, GCHFR, GCK, GCKR, GCLC, GCLM, GDA, GGCT, GGPS1, GGT1, GGT2P, GGT3P, GGT5,
GGT6, GGT7, GK, GK2, GK3, GLA, GLB1, GLB1L, GLCE, GLIPR1, GLP1R, GLRX, GLS, GLS2, GLUD1, GLUL, GLYAT, GLYATL1, GLYATL2, GM2A, GMPR, GMPR2, GMPS, GNA11, GNA14,
GNA15, GNAI1, GNAI2, GNAQ, GNAS, GNB1, GNB2, GNB3, GNB4, GNB5, GNG10, GNG11, GNG12, GNG13, GNG2, GNG3, GNG4, GNG5, GNG7, GNG8, GNGT1, GNGT2, GNPAT, GNS, GOT1,
GOT2, GPAM, GPAT2, GPAT3, GPAT4, GPC1, GPC2, GPC3, GPC4, GPC5, GPC6, GPCPD1, GPD1, GPD1L, GPD2, GPHN, GPI, GPT, GPT2, GPX1, GPX2, GPX4, GRHL1, GRHPR, GSR,
GSS, GSTA1, GSTA2, GSTA3, GSTA4, GSTA5, GSTM1, GSTM2, GSTM3, GSTM4, GSTM5, GSTO1, GSTO2, GSTP1, GSTT1, GSTT2, GSTT2B, GSTZ1, GUK1, GUSB, GXYLT1, GXYLT2, GYG1, GYG2, GYS1,
GYS2, HAAO, HACL1, HADH, HADHA, HADHB, HAL, HAO1, HAS1, HAS2, HAS3, HBA1, HBB, HDAC3, HDC, HELZ2, HEXA, HEXB, HGD, HIBADH, HIBCH, HK1, HK2, HK3, HLCS,
HMBS, HMGCL, HMGCR, HMGCS1, HMGCS2, HMMR, HMOX1, HMOX2, HPD, HPGD, HPGDS, HPRT1, HPSE, HPSE2, HS2ST1, HS3ST1, HS3ST2, HS3ST3A1, HS3ST3B1, HS3ST4, HS3ST5, HS3ST6, HS6ST1, HS6ST2, HS6ST3,
HSD11B1, HSD17B1, HSD17B10, HSD17B12, HSD17B3, HSD17B4, HSD17B7, HSD3B1, HSD3B2, HSD3B7, HSP90AA1, HSPG2, HYAL1, HYAL2, HYAL3, IDH1, IDH2, IDH3A, IDH3B, IDH3G, IDI1, IDI2, IDO1, IDO2, IDS,
IDUA, IMPA1, IMPA2, IMPDH1, IMPDH2, INPP1, INPP4A, INPP4B, INPP5A, INPP5B, INPP5D, INPP5E, INPP5J, INPP5K, INPPL1, INS, INSIG1, INSIG2, IP6K1, IP6K2, IP6K3, IPMK, IPPK, IQGAP1, ISCU,
ISYNA1, ITPA, ITPK1, ITPKA, ITPKB, ITPKC, ITPR1, ITPR2, ITPR3, IVD, IYD, KCNB1, KCNC2, KCNG2, KCNJ11, KCNS3, KDSR, KERA, KHK, KMO, KPNB1, KYAT1, KYAT3, KYNU, L2HGDH,
LBR, LCAT, LCLAT1, LCT, LDHA, LDHB, LDLR, LDLRAP1, LGMN, LHB, LIPC, LIPE, LMBRD1, LPA, LPCAT1, LPCAT2, LPCAT3, LPCAT4, LPGAT1, LPIN1, LPIN2, LPIN3, LPL, LRP2, LRPPRC,
LSS, LTA4H, LTC4S, LUM, LYPLA1, LYRM4, LYVE1, MAOA, MAOB, MAPDA, MAPKAPK2, MARCKS, MAT1A, MAT2A, MAT2B, MBOAT1, MBOAT2, MBOAT7, MBTPS1, MBTPS2, MCCC1, MCCC2, MCEE, MDH1, MDH2,
ME1, MED1, MED10, MED11, MED12, MED13, MED13L, MED14, MED15, MED16, MED17, MED18, MED19, MED20, MED21, MED22, MED23, MED24, MED25, MED26, MED27, MED29, MED30, MED31, MED4,
MED6, MED7, MED8, MED9, MGAM, MGLL, MGST1, MGST2, MGST3, MINPP1, MLX, MLXIPL, MLYCD, MMAA, MMAB, MMACHC, MMADHC, MMS19, MMUT, MOCOS, MOCS1, MOCS2, MOCS3, MPC1, MPC2,
MRI1, MSMO1, MTAP, MTHFD1, MTHFR, MTM1, MTMR1, MTMR14, MTMR2, MTMR3, MTMR4, MTMR6, MTMR7, MTR, MTRR, MTTP, MVD, MVK, NADK, NADSYN1, NAGLU, NAGS, NAMPT, NAPRT, NAT1,
NAT2, NCAN, NCOA1, NCOA2, NCOA3, NCOA6, NCOR1, NCOR2, NDOR1, NDST1, NDST2, NDST3, NDST4, NDUFA1, NDUFA10, NDUFA11, NDUFA12, NDUFA13, NDUFA2, NDUFA3, NDUFA5, NDUFA6, NDUFA7, NDUFA8, NDUFA9,
NDUFAB1, NDUFB1, NDUFB10, NDUFB11, NDUFB2, NDUFB3, NDUFB4, NDUFB5, NDUFB6, NDUFB7, NDUFB8, NDUFB9, NDUFC1, NDUFC2, NDUFS1, NDUFS2, NDUFS3, NDUFS4, NDUFS5, NDUFS6, NDUFS7, NDUFS8, NDUFV1, NDUFV2, NDUFV3,
NEU1, NEU2, NEU3, NEU4, NFS1, NFYA, NFYB, NFYC, NHLRC1, NME1, NME2, NME4, NMNAT1, NMNAT2, NMNAT3, NNMT, NNT, NOS3, NOSIP, NOSTRIN, NPAS2, NPC1L1, NQO1, NR1D1, NR1H4,
NRF1, NSDHL, NT5C, NT5C1A, NT5C1B, NT5C2, NT5C3A, NT5E, NT5M, NUBP1, NUBP2, NUDT1, NUDT10, NUDT11, NUDT15, NUDT16, NUDT18, NUDT3, NUDT4, NUDT5, NUDT9, NUP107, NUP133, NUP153, NUP155,
NUP160, NUP188, NUP205, NUP210, NUP214, NUP35, NUP37, NUP42, NUP43, NUP50, NUP54, NUP58, NUP62, NUP85, NUP88, NUP93, NUP98, OAT, OAZ1, OAZ2, OAZ3, OCRL, ODC1, OGDH, OGN,
OMD, OPLAH, OSBP, OTC, OXCT1, P4HB, PAH, PAICS, PANK1, PANK2, PANK3, PANK4, PAOX, PAPSS1, PAPSS2, PC, PCBD1, PCCA, PCCB, PCK1, PCK2, PCYT1A, PCYT1B, PCYT2, PDHA1,
PDHB, PDHX, PDK1, PDK2, PDK3, PDK4, PDP1, PDP2, PDPR, PDSS1, PDSS2, PDXK, PDZD11, PEMT, PEX11A, PFAS, PFKFB1, PFKFB2, PFKFB3, PFKFB4, PFKL, PFKM, PFKP, PGAM1, PGAM2,
PGD, PGK1, PGLS, PGM1, PGM2, PGS1, PHGDH, PHKA1, PHKA2, PHKB, PHKG1, PHKG2, PHOSPHO1, PHYH, PI4K2A, PI4K2B, PI4KA, PI4KB, PIK3C2A, PIK3C2B, PIK3C2G, PIK3C3, PIK3CA, PIK3CB, PIK3CD,
PIK3CG, PIK3R1, PIK3R2, PIK3R3, PIK3R4, PIK3R5, PIK3R6, PIKFYVE, PIP4K2A, PIP4K2B, PIP5K1A, PIP5K1B, PIP5K1C, PISD, PITPNB, PKLR, PKM, PLA2G10, PLA2G12A, PLA2G1B, PLA2G2A, PLA2G2D, PLA2G2E, PLA2G2F, PLA2G3,
PLA2G4A, PLA2G4B, PLA2G4C, PLA2G4D, PLA2G4E, PLA2G4F, PLA2G5, PLA2G6, PLAAT3, PLB1, PLBD1, PLCB1, PLCB2, PLCB3, PLCB4, PLCD1, PLCD3, PLCE1, PLCG1, PLCG2, PLCH1, PLCH2, PLCZ1, PLD1, PLD2,
PLD3, PLD4, PLD6, PLIN1, PLIN2, PLPP1, PLPP2, PLPP3, PLTP, PMVK, PNLIP, PNLIPRP1, PNLIPRP2, PNMT, PNP, PNPLA2, PNPLA3, PNPLA8, PNPO, POLD1, POM121, POMC, PPARA, PPARD, PPARG,
PPARGC1A, PPARGC1B, PPAT, PPCDC, PPCS, PPIP5K1, PPIP5K2, PPM1L, PPOX, PPP1CA, PPP1CB, PPP1CC, PPP1R3C, PPP2CA, PPP2CB, PPP2R1A, PPP2R1B, PPP2R5D, PRELP, PRKAA2, PRKAB2, PRKACA, PRKACB, PRKACG, PRKAG2,
PRKAR1A, PRKAR1B, PRKAR2A, PRKAR2B, PRKCA, PRKD1, PRKG2, PRODH, PRPS1, PRPS1L1, PRPS2, PRSS1, PRSS3, PRXL2B, PSAP, PSAT1, PSMA1, PSMA2, PSMA3, PSMA4, PSMA5, PSMA6, PSMA7, PSMA8, PSMB1,
PSMB10, PSMB11, PSMB2, PSMB3, PSMB4, PSMB5, PSMB6, PSMB7, PSMB8, PSMB9, PSMC1, PSMC2, PSMC3, PSMC4, PSMC5, PSMC6, PSMD1, PSMD10, PSMD11, PSMD12, PSMD13, PSMD14, PSMD2, PSMD3, PSMD4,
PSMD5, PSMD6, PSMD7, PSMD8, PSMD9, PSME1, PSME2, PSME3, PSME4, PSMF1, PSPH, PTDSS1, PTDSS2, PTEN, PTGDS, PTGES, PTGES3, PTGIS, PTGR1, PTGS1, PTGS2, PTPMT1, PTS, PYCR1, PYGB,
PYGL, PYGM, QDPR, QPRT, RAE1, RAN, RANBP2, RAP1A, RAPGEF3, RAPGEF4, RFK, RGL1, RHAG, RORA, RPE, RPIA, RPS27A, RRM1, RRM2, RRM2B, RTEL1, RXRA, SACM1L, SAR1B, SAT1,
SC5D, SCAP, SCARB1, SCO1, SCO2, SCP2, SDC1, SDC2, SDC3, SDC4, SDHA, SDHB, SDHC, SDHD, SEC23A, SEC24A, SEC24B, SEC24C, SEC24D, SEH1L, SELENOI, SGMS1, SGMS2, SGPL1, SGPP1,
SGPP2, SGSH, SHMT1, SI, SIN3A, SIN3B, SLC10A1, SLC10A2, SLC16A1, SLC16A3, SLC16A8, SLC19A1, SLC19A2, SLC19A3, SLC22A1, SLC22A2, SLC22A3, SLC23A1, SLC23A2, SLC25A1, SLC25A10, SLC25A11, SLC25A12, SLC25A13, SLC25A15,
SLC25A16, SLC25A17, SLC25A2, SLC25A20, SLC25A21, SLC25A28, SLC25A32, SLC25A37, SLC25A4, SLC25A5, SLC25A6, SLC26A1, SLC26A2, SLC27A1, SLC27A2, SLC27A5, SLC2A1, SLC2A2, SLC2A3, SLC2A4, SLC2A5, SLC35B2, SLC35B3, SLC35D1, SLC35D2,
SLC37A4, SLC44A1, SLC44A2, SLC44A3, SLC44A4, SLC44A5, SLC46A1, SLC4A1, SLC52A3, SLC5A1, SLC5A2, SLC5A3, SLC5A4, SLC5A5, SLC5A6, SLC5A9, SLC6A11, SLC6A12, SLC6A7, SLC6A8, SLC9A1, SLCO1A2, SLCO1B1, SLCO1B3, SMARCD3,
SMOX, SMPD1, SMPD2, SMPD3, SMPD4, SMS, SNAP25, SP1, SPHK1, SPHK2, SPR, SPTLC1, SPTLC2, SPTLC3, SQLE, SQOR, SRD5A1, SRD5A2, SRD5A3, SREBF1, SREBF2, SRM, ST3GAL1, ST3GAL2, ST3GAL3,
ST3GAL4, ST3GAL6, STAB2, STAR, STARD4, STARD5, STARD6, STK11, STS, STX1A, STXBP1, SUCLA2, SUCLG1, SUCLG2, SULT1A1, SULT1A2, SULT1A3, SULT1B1, SULT1C2, SULT1C4, SULT1E1, SULT2A1, SULT2B1, SULT4A1, SUMF1,
SUMF2, SUOX, SURF1, SYNJ1, SYNJ2, SYT5, TACO1, TAFAZZIN, TALDO1, TAT, TBL1X, TBL1XR1, TBXAS1, TCN1, TCN2, TDO2, TEAD1, TEAD2, TEAD3, TEAD4, TECR, TECRL, TGS1, TH, THTPA,
TIAM2, TK1, TK2, TKT, TM7SF2, TMLHE, TNFRSF21, TPH1, TPH2, TPI1, TPK1, TPMT, TPO, TPR, TPTE, TPTE2, TREH, TRIB3, TSHB, TST, TXN, TXNRD1, TYMP, TYMS, UBA52,
UBB, UBC, UCK1, UCK2, UCP1, UCP2, UCP3, UGCG, UGDH, UGP2, UGT1A1, UGT1A3, UGT1A4, UGT1A5, UGT1A6, UGT1A7, UGT1A8, UGT1A9, UGT2A1, UGT2B10, UGT2B11, UGT2B15, UGT2B17, UGT2B28, UGT2B4,
UGT2B7, UMPS, UPB1, UPP1, UPP2, UQCR10, UQCR11, UQCRB, UQCRC1, UQCRC2, UQCRFS1, UQCRH, UQCRQ, UROC1, UROD, UROS, UST, VAC14, VAMP2, VAPA, VAPB, VCAN, WASL, WWTR1, XDH,
YAP1, ZDHHC21
